Organism: Homo sapiens
Source: Harmonizome dataset GeneRIF Biological Term Annotations
Set type: biological term
Association: gene-biological term associations from literature-supported statements describing functions of genes
Measurement: association by literature curation

Genes (16):
- ADH1B (alcohol dehydrogenase 1B (class I), beta polypeptide)
- ADH1C (alcohol dehydrogenase 1C (class I), gamma polypeptide)
- ALDH2 (aldehyde dehydrogenase 2 family member)
- CNR1 (cannabinoid receptor 1)
- COL2A1 (collagen type II alpha 1 chain)
- ILRUN (inflammation and lipid regulator with UBA-like and NBR1-like domains)
- PPARA (peroxisome proliferator activated receptor alpha)
- RPS6KB1 (ribosomal protein S6 kinase B1)
- SELP (selectin P)
- SKI (SKI proto-oncogene)
- SLC15A1 (solute carrier family 15 member 1)
- SMAD3 (SMAD family member 3)
- SMAD4 (SMAD family member 4)
- SMAD7 (SMAD family member 7)
- TNF (tumor necrosis factor)
- TP53 (tumor protein p53)

Set: acetaldehyde
The aldehyde formed from acetic acid by reduction of the carboxy group. It is the most abundant carcinogen in tobacco smoke. (Chemical Entities of Biological Interest Ontology, CHEBI_15343)
